Gene set: FLPR(WBbt:0004797)
Species: Caenorhabditis elegans
Database: WormEnrichr library Anatomic Associations WormBase 2018
Set type: genes associated with an anatomical structure

Genes (35):
asic-1, bicd-1, cam-1, che-2, che-7, degt-1, dma-1, dsc-1, eat-4, egl-43, egl-44, egl-46, flp-21, flp-4, hpo-30, inx-7, let-60, lgc-53, mec-10, mec-19, mec-3, mec-7, ncr-1, nlp-69, npr-2,
nssp-76, oig-8, osg-1, osm-9, pdfr-1, tbb-4, unc-47, unc-62, unc-8, unc-9
